Organism: Rattus norvegicus
Source: Reactome, Enrichment Map gene sets
Note: members projected from human orthologs

Genes (38):
- Actb (actin, beta)
- Actl6a (actin-like 6A)
- Actr5 (actin related protein 5)
- Actr8 (actin related protein 8)
- Cetn2 (centrin 2)
- Cops2 (COP9 signalosome subunit 2)
- Cops3 (COP9 signalosome subunit 3)
- Cops4 (COP9 signalosome subunit 4)
- Cops5 (COP9 signalosome subunit 5)
- Cops6 (COP9 signalosome subunit 6)
- Cops7a (COP9 signalosome subunit 7A)
- Cops7b (COP9 signalosome subunit 7B)
- Cops8 (COP9 signalosome subunit 8)
- Cul4a (cullin 4A)
- Cul4b (cullin 4B)
- Ddb1 (damage-specific DNA binding protein 1)
- Ddb2 (damage specific DNA binding protein 2)
- Gps1 (G protein pathway suppressor 1)
- Ino80 (INO80 complex ATPase subunit)
- Ino80b (INO80 complex subunit B)
- Ino80c (INO80 complex subunit C)
- Ino80d (INO80 complex subunit D)
- Ino80e (INO80 complex subunit E)
- Mcrs1 (microspherule protein 1)
- Nfrkb (nuclear factor related to kappa B binding protein)
- Parp1 (poly (ADP-ribose) polymerase 1)
- Parp2 (poly (ADP-ribose) polymerase 2)
- Rad23a (RAD23 nucleotide excision repair protein A)
- Rad23b (RAD23 nucleotide excision repair protein B)
- Rbx1 (ring-box 1)
- Rps27a (ribosomal protein S27a)
- Ruvbl1 (RuvB-like AAA ATPase 1)
- Tfpt (TCF3 fusion partner)
- Ubb (ubiquitin B)
- Ubbl1 (ubiquitin B like 1)
- Ubc (ubiquitin C)
- Xpc (XPC complex subunit, DNA damage recognition and repair factor)
- Yy1 (YY1 transcription factor)

Pathway: DNA Damage Recognition in GG-NER
Identifier: R-RNO-5696394.1
